# carnitine O-acetyltransferase activity

Organism: Danio rerio
Source: Gene Ontology annotations
Aspect: molecular function
Evidence codes: IBA biological aspect of ancestor; IEA electronic annotation

Catalysis of the reaction: acetyl-CoA + carnitine = (R)-O-acetylcarnitine + CoA.

Genes annotated directly (1):
- cratb (carnitine O-acetyltransferase b): enables, IEA; IBA

Identifier: GO:0004092
Parent terms: is a carnitine O-acyltransferase activity; is a O-acetyltransferase activity
